Compounds and their targets, DGIdb
Organism: Homo sapiens

A-349821: HRH1 (inhibitor; GuideToPharmacology); HRH3 (inhibitor; GuideToPharmacology)
TRIPELENNAMINE: HRH1 (inhibitor; GuideToPharmacology, TEND, TTD, TdgClinicalTrial)
CYCLIZINE: HRH1 (inhibitor; GuideToPharmacology, TEND, TTD, TdgClinicalTrial)
EPINASTINE: HRH1 (inhibitor; GuideToPharmacology, TEND, TTD, TdgClinicalTrial); DRD1 (DTC); HRH2 (TEND, TdgClinicalTrial)
TRIPROLIDINE: HRH1 (inhibitor; GuideToPharmacology, TEND, TTD, TdgClinicalTrial); EHMT2 (DTC)
EBASTINE: HRH1 (inverse agonist; ChEMBL); MTOR (DTC); GMNN (DTC)
BETAZOLE: HRH2 (TEND, TTD, TdgClinicalTrial)
BETAZOLE HYDROCHLORIDE: HRH2 (agonist; ChEMBL)
AMTHAMINE: HRH2 (agonist; GuideToPharmacology)
OXO-ARPROMIDINE: HRH2 (agonist; GuideToPharmacology); HRH1 (agonist; GuideToPharmacology)
ARPROMIDINE: HRH2 (agonist; GuideToPharmacology); HRH1 (inhibitor; GuideToPharmacology)
BURIMAMIDE: HRH2 (agonist; GuideToPharmacology); HRH4 (inhibitor; GuideToPharmacology); HRH3 (inhibitor; GuideToPharmacology)
METHANTHELINE BROMIDE: HRH2 (inhibitor; ChEMBL)
LAFUTIDINE: HRH2 (inhibitor; ChEMBL)
RANITIDINE BISMUTH CITRATE: HRH2 (inhibitor; ChEMBL)
CIMETIDINE HYDROCHLORIDE: HRH2 (inhibitor; ChEMBL)
EBROTIDINE: HRH2 (inhibitor; ChEMBL)
TIOTIDINE: HRH2 (inhibitor; GuideToPharmacology); CYP2D6 (DTC); CYP3A4 (DTC)
BODILISANT: HRH3 (DTC)
SEN-12333: HRH3 (DTC)
APD916: HRH3 (TdgClinicalTrial)
GSK-189254: HRH3 (agonist, inhibitor; ChEMBL, GuideToPharmacology)
PROXYFAN: HRH3 (agonist, inhibitor; GuideToPharmacology)
IMPENTAMINE: HRH3 (agonist, inhibitor; GuideToPharmacology)
SUVN-G3031: HRH3 (agonist, inverse agonist; ChEMBL, GuideToPharmacology)
CIPRALISANT MALEATE: HRH3 (agonist; ChEMBL)
VUF 5207: HRH3 (agonist; GuideToPharmacology)
VUF 8328: HRH3 (agonist; GuideToPharmacology)
IMMETHRIDINE: HRH3 (agonist; GuideToPharmacology)
COMPOUND 3A [PMID: 18606542]: HRH3 (agonist; GuideToPharmacology)
IODOPROXYFAN: HRH3 (agonist; GuideToPharmacology)
IMBUTAMINE: HRH3 (agonist; GuideToPharmacology)
GR 175737: HRH3 (agonist; GuideToPharmacology)
CIPRALISANT: HRH3 (agonist; GuideToPharmacology)
IMMEPIP: HRH3 (agonist; GuideToPharmacology); HRH4 (agonist; GuideToPharmacology)
METHIMEPIP: HRH3 (agonist; GuideToPharmacology); HRH4 (agonist; GuideToPharmacology)
(S)-α-METHYLHISTAMINE: HRH3 (agonist; GuideToPharmacology); HRH4 (agonist; GuideToPharmacology)
BAVISANT: HRH3 (inhibitor; ChEMBL)
PF-03654764: HRH3 (inhibitor; ChEMBL)
JNJ-17216498: HRH3 (inhibitor; ChEMBL)
